Organism: Mus musculus
Source: miEAA, GO Annotations indirect mature

microRNAs (6):
mmu-miR-15a-5p, mmu-miR-181a-5p, mmu-miR-224-5p, mmu-miR-24-3p, mmu-miR-26a-5p, mmu-miR-340-5p

microRNA set: arachidonate-CoA ligase activity (GO:0047676)
